Organism: Mus musculus
Source: Rat Genome Database disease ontology annotations
Evidence codes: IAGP association of genotype and phenotype; ISO sequence orthology

Genes annotated directly (1):
- Mkks: IAGP from MouseDO; ISO from CTD; ISO from OMIM; 1 more

Further genes annotated to more specific terms (1):
Bbs2

Disease: Bardet-Biedl syndrome 6
A Bardet-Biedl syndrome that has material basis in homozygous or compound heterozygous mutation in the MKKS gene on chromosome 20p12.
Identifier: DOID:0110128
Synonyms: BBS6
Parent terms: is a Bardet-Biedl syndrome
Child terms with annotated genes: Bardet-Biedl Syndrome 2/6, Digenic (2)
